Organism: Homo sapiens
Source: Orphanet rare diseases and associated genes

Associated genes (2):
- AKR1C2 (aldo-keto reductase family 1 member C2): disease-causing germline mutation(s) (loss of function), PMID:21802064
- AKR1C4 (aldo-keto reductase family 1 member C4): modifying germline mutation, PMID:21802064

Disease: 46,XY difference of sex development due to testicular 17,20-desmolase deficiency
Identifier: ORPHA:443087
Parent terms: is a 46,XY difference of sexual development due to dihydrotestosterone backdoor pathway biosynthesis defect
